Gene set: PHOTORECEPTOR CONNECTING CILIUM
Species: Homo sapiens
Database: Enrichr library COMPARTMENTS Curated 2025
Set type: proteins located in a subcellular compartment
Resource: https://compartments.jensenlab.org/Search

Genes (25):
- ARL3 (ARF like GTPase 3)
- CEP290 (centrosomal protein 290)
- CETN1 (centrin 1)
- CFAP410 (cilia and flagella associated protein 410)
- FAM161A (FAM161 centrosomal protein A)
- IFT122 (intraflagellar transport 122)
- IFT20 (intraflagellar transport 20)
- IFT52 (intraflagellar transport 52)
- IFT57 (intraflagellar transport 57)
- IQCB1 (IQ motif containing B1)
- KIAA1549 (KIAA1549)
- LCA5 (lebercilin LCA5)
- MAPRE2 (microtubule associated protein RP/EB family member 2)
- NPHP1 (nephrocystin 1)
- POC5 (POC5 centriolar protein)
- RP1L1 (RP1 like 1)
- RPGRIP1 (RPGR interacting protein 1)
- RPGRIP1L (RPGRIP1 like)
- SEPTIN2 (septin 2)
- SPATA7 (spermatogenesis associated 7)
- SPTBN5 (spectrin beta, non-erythrocytic 5)
- TBCC (tubulin folding cofactor C)
- TOPORS (TOP1 binding arginine/serine rich protein, E3 ubiquitin ligase)
- TSGA10IP (testis specific 10 interacting protein)
- WDR19 (WD repeat domain 19)
